Organism: Homo sapiens
Source: Harmonizome dataset COMPARTMENTS Text-mining Protein Localization Evidence Scores
Set type: cellular component
Association: protein-cellular component associations from automated text-mining of biomedical literature
Measurement: association by text-mining

Genes (44):
B9D2, B9D1, TCTN3, CC2D2A, NPHP4, TMEM231, TCTN1, CEP162, TMEM237, TCTN2, RPGRIP1L, CEP290, ARTN, THEMIS, NPHP1, TMEM216, TMEM67, RPGR, MKS1, CAD, SSX2IP, FRMD6, RPGRIP1, PTOV1, PAM16,
ASL, INVS, PER3, UAP1, RAG1, USP9X, SHH, RHOD, GLI3, DYNLT1, DVL1, HPX, CKM, MMP8, FUCA1, S100B, GHRL, NBPF8, AHI1

Set: ciliary transition zone
A region of the cilium between the basal body and proximal segment that is characterized by Y-shaped assemblages that connect axonemal microtubules to the ciliary membrane. The ciliary transition zone appears to function as a gate that controls ciliary membrane composition. (Gene Ontology, GO_0035869)
